lipid transport involved in lipid storage (GO:0010877)
Caenorhabditis elegans, WormEnrichr library GO Biological Process AutoRIF Predicted zscore

Set type: genes predicted for the term from their co-expression with genes already linked to it

Genes (200):
M01B12.4, F45F2.10, parp-1, vit-2, btbd-10, F53F8.5, Y41D4B.4, dhhc-8, cdc-48.1, osta-3, lat-1, kca-1, elli-1, crml-1, F31F6.1, oma-2, plk-3, skn-1, perm-4, max-2, T23B12.6, vacl-14, cpg-1, F53C11.5, wee-1.3,
npp-9, cye-1, F55A11.7, F54E12.2, bath-40, Y49G5B.1, gld-1, wip-1, inx-8, wago-1, acs-13, nos-1, Y59A8B.21, tcc-1, slfl-5, memi-3, pqn-59, cyp-31A2, npp-7, hsp-1, perm-5, vit-4, ret-1, gpa-16, sqv-2,
ubxn-6, vit-5, efa-6, egg-6, mex-5, dro-1, marc-3, F33E11.3, cht-3, D1044.6, larp-5, pgap-1, C06A1.4, tsg-101, cey-2, ptr-2, puf-7, gln-5, rme-2, D2096.12, pup-2, nfx-1, mesp-1, suco-1, ptpn-22,
dpf-5, kars-1, T01C3.3, hrde-1, cyld-1, gla-3, puf-8, sel-5, F41H10.3, K11H3.4, nprt-1, lst-4, memi-1, car-1, gld-4, C39D10.7, hpo-40, T09F3.2, W04A8.6, puf-10, cbd-1, F56C9.10, sqv-5, vit-6, cpar-1,
cpb-3, Y34D9A.7, K12D12.5, pqn-20, wdr-5.3, sumv-1, egg-1, far-2, scav-2, C50E3.5, puf-5, C01F1.6, egg-2, bris-1, T19B4.5, F26G1.1, acly-2, lem-3, unc-60, zyg-9, skpo-1, efr-3, hum-1, mrp-7, F31F6.2,
egg-3, mex-1, cpg-2, perm-1, chs-1, try-14, pitr-1, clr-1, rnp-8, xnd-1, ppm-1.A, tat-1, rml-1, memi-2, puf-11, gldi-5, ule-3, puf-3, lin-41, lin-45, C27D9.1, dagl-2, gfat-1, F43D2.2, R04D3.3,
ZK688.5, ctns-1, lip-1, acs-4, perm-2, lin-36, Y57A10A.31, rskn-1, cdk-12, F22G12.4, pod-1, dab-1, acs-19, acl-8, vha-7, pipp-4P, Y56A3A.16, vps-35, M106.2, F56C9.6, gfat-2, npp-14, ced-3, gldi-2, uba-1,
eif-2A, par-3, rfip-2, M04F3.5, Y65A5A.2, inpp-4B, pygl-1, abi-1, kin-4, sqv-1, slmp-1, meg-1, tars-1, T24D1.3, ikke-1, glp-1, mrp-4, chc-1, nte-1, daz-1, ptc-1, cept-2, cgh-1, ima-2, ubxn-3
